NOMO1
Homo sapiens, miEAA, miRTarBase mature

microRNAs (2):
hsa-miR-10a-5p, hsa-miR-675-5p
